activation of MAPK activity (GO:0000187)
Caenorhabditis elegans, WormEnrichr library GO Biological Process 2018

Set type: genes annotated to a Gene Ontology biological process

Genes (15):
C01C4.3 jkk-1 max-2 mek-1 mek-2 mkk-4 nsy-1 sek-1 sek-3 sek-4 sek-5 sek-6 tir-1 unc-16 wrm-1
